Organism: Homo sapiens
Source: Harmonizome dataset PFOCR Pathway Figure Associations 2024
Set type: pathway
Association: protein-pathway associations extracted from figures in published literature
Measurement: association by literature curation

Genes (15):
FGF9, SOX9, NR2F2, SRY, FOXL2, CTNNB1, WT1, SOX8, SOX10, RSPO1, NR5A1, WNT4, DMRT1, SOX3, FGFR2

Gene set: PMC11076692__F2
46,XX Testicular and ovotesticular DSD (Pathway Figure Optical Character Recognition, )
Study: PMC11076692
Link: https://pfocr.wikipathways.org/figures/PMC11076692__F2.html
